# KLF6 (KLF transcription factor 6)

Organism: Homo sapiens
Source: ChEA3 tissue library, other lower GI
Content: genes co-expressed with the factor in samples of this tissue

Co-expressed genes (300):
PHYHIPL, MFHAS1, GBP2, SLC60A1, FOSL2, DDX52, GADD45A, GRAMD1C, FHDC1, RHPN2, RETREG1, PTPRR, CD55, AVIL, C2CD4A, PPP2R5A, TCIM, AGPAT5, CXCL14, PER2, HAL, TNFSF10, ADGRF1, DNER, SLC44A1,
RAB11A, C6orf141, NABP1, MAFF, SLC15A4, SDC4, DEGS1, ID4, C2CD4B, RIOK3, SWAP70, ATP6V1A, AMIGO2, SRD5A3, ABHD17C, ARG2, MTF1, INHBB, THBD, LDHA, SESTD1, HNF1B, DEPTOR, MAPK6, CLEC4E,
GCNT3, ANXA4, IL6R, ZCCHC2, CEBPD, B4GALNT3, CATSPERB, IRX3, YBX3, IDO1, MAP3K5, SGK1, TMC5, RNF19A, NCMAP, TOB1, MGST1, DYNLT3, C1GALT1P2, TMPRSS4, MFAP5, LRATD2, DEPP1, PCDH17, FOXP1,
EIF4E3, ZC3HAV1, FAM149A, MAOA, AIMP1, IRX5, MPZL3, SLC1A1, BTG2, LRRFIP1, TSPAN12, BACE2, PERP, TNFAIP2, RAD54L2, TTC9, RAB21, CLIP1, FILIP1, ABCC3, SNX29, EFNA1, HNMT, CLDN4, ANKRD55,
MBD2, KCNK1, CAPN8, PAX8, MAP7, MET, PROSER2, TRPM8, SLC18A2, SCCPDH, KRCC1, TSPAN15, C4BPA, USP47, AC108938.5, TCN1, EDN1, ANKRD22, DDI2, C12orf75, DAPK1, CASZ1, PSD4, FAM177A1, TMPRSS13,
TGFB2, BCL6, PLAAT3, IDO2, APOL1, FAM3C, GRAMD2B, SLC6A6, JPT2, TC2N, CYS1, HABP2, SLC30A2, ARHGEF38, COX7A2P1, NLRC5, DHRS3, TMEM165, ATF3, CYB5B, CECR2, EXPH5, SH2D4A, GABRE, MAP3K8,
MOCOS, CYTH1, CTNNAL1, RORC, ZDHHC13, DLGAP1, H2AC6, RASSF6, HAP1, RNF39, TRIB1, RGS6, RAB40B, VPS41, MANSC4, BCL2L10, CAPZA2, LIMK2, TMEM150C, SINHCAF, CH507-42P11.8, SLC16A3, IER3, HRH1, PLCB4,
TLR3, KLF9, SLC7A2, KIF12, ELK4, SLPI, LIF, RP11-963H1.1, PRRG4, RP11-1223D19.1, CLDN10, KRT7, LRRFIP2, ARHGEF28, KIAA1217, CDYL2, GABARAPL1, SLC34A2, BKGD, ERN1, HBEGF, ACBD5, TSPAN1, MINDY2, GAREM1,
LTO1P1, ARID5B, STC1, PTGES3P1, HLA-E, COMP, RPL31P40, DUSP1, SH2D3A, GPX3, ARB2BP, EN2, ADRA2A, PLEKHA1, PNPT1, TES, USP43, RP11-435F17.3, HPSE, B3GNT2, ATG9B, TMEM245, PPP1R3G, RP11-302F12.1, FOXB1,
PAWR, ETS2, UGCG, RIMKLB, CDA, FAM107B, SHTN1, SLC3A1, CD200, CH507-9B2.9, SH3BP2, GNE, GRB7, TUT7, RAB11FIP1, ZFP36L2, NCOA7, AC112229.1, EDNRB, UQCRHP4, SYTL3, TAOK3, SLK, DUSP6, MCL1,
COL17A1, IL4R, EZR, LEPROT, HPS3, CC2D1B, PHAF1, ACKR1, PLEKHM1P1, DIAPH1, CASTOR3P, MROH7, RIGI, EMCN, NT5C2, PPFIBP2, TRIM27, CREBRF, ARFGAP3, POLR3GP1, SOWAHC, LEO1, CHMP1B, TMEM252, RP11-1099M24.8,
ATOH8, GPAA1P2, DNAJB9, MAFK, PFKP, GAST, FAM3C2P, MUC20, TUFT1, LACTB2, CARD6, DPP4, RNF149, MT-ND6, GABPB2, RP11-383F6.1, RP11-693N9.2, F11R, PAEP, DNAJC6, TMEM140, NOS3, MEGF6, ZBTB43, GPRC5C
